Organism: Bos taurus
Source: Gene Ontology annotations
Aspect: biological process
Evidence codes: IEA electronic annotation; ISS sequence or structural similarity

Genes annotated directly (2):
- IFNB1 (interferon, beta 1, fibroblast): involved in, ISS
- TMEM175 (transmembrane protein 175): involved in, IEA; ISS

Genes annotated directly: involved in, IEA (5):
- TSC22D4 (TSC22 domain family member 4)
- TYRO3 (TYRO3 protein tyrosine kinase)
- TAOK1 (TAO kinase 1)
- SLC8A2 (solute carrier family 8 member A2)
- MAP1A (microtubule associated protein 1A)

Further genes annotated to more specific terms (17):
ATP6V1C1 CACNA1A ATP6V0A1 ATP6V1H CALB1 OSBPL2 ATP6V1G2 TSPOAP1 ATP6V0A4 KCNH1 CALB2 ATP6V1G1 SV2B ATP6V1D ATP6V1G3 CNR1 ATP6V0D1

GO term: neuron cellular homeostasis
The cellular homeostatic process that preserves a neuron in a stable, differentiated functional and structural state.
Identifier: GO:0070050
Synonyms: neuron maintenance
Parent terms: is a cellular homeostasis
Child terms with annotated genes: synaptic vesicle lumen acidification (9); regulation of presynaptic cytosolic calcium ion concentration (8)
